# positive regulation of stem cell proliferation (GO:2000648)

Organism: Rattus norvegicus
Source: miEAA, GO Annotations indirect mature

microRNAs (12):
rno-miR-29a-3p, rno-miR-503-5p, rno-miR-29b-3p, rno-miR-214-3p, rno-miR-206-3p, rno-miR-203a-3p, rno-miR-101a-3p, rno-miR-1-3p, rno-let-7d-5p, rno-miR-150-5p, rno-miR-200a-3p, rno-let-7d-3p
